# psychomotor retardation, epilepsy, and craniofacial dysmorphism

Organism: Homo sapiens
Source: GenCC gene-disease validity submissions

Genes (1):
- SNIP1 (Smad nuclear interacting protein 1): limited (autosomal recessive, Illumina) PMID:21831412 PMID:22279524; limited (unknown, Labcorp Genetics (formerly Invitae)) PMID:22279524 PMID:29726122; moderate (autosomal recessive, PanelApp Australia) PMID:22279524 PMID:34570759; limited (autosomal recessive, G2P) PMID:22279524

Identifier: MONDO:0013787
